Organism: Homo sapiens
Source: ChEA3 tissue library, ovary
Content: genes co-expressed with the factor in samples of this tissue

Co-expressed genes (300):
TLX3, SYCE1L, C11orf86, TGFBR3L, CTD-2139B15.1, ADAT3, SNAI1P1, PPDPFL, CITED4, SLC22A14, AMH, RP11-350O14.18, HES4, BHLHA9, ZFP57, PDF, LRRC26, SLC38A9, BEGAIN, FSTL3, LSM7, RP11-192H23.4, NKX2-5, SAC3D1, RP11-404P21.9,
IRX1P1, GPX4, BHLHE23, FOXC2, WNT6, ENDOG, FAM229A, PRSS57, MFSD12, RP11-403B2.3, SPDYC, MYDGF, ATP5F1D, TSPO, PCSK1N, TIMM13, SAPCD2P4, PRR23A, PGM5P4, HR, CYP46A4P, PPP1R35, C15orf40, HAGHL, HMG20B,
C11orf91, AC007325.4, GNG11, RP1-215K18.4, SF3A2, ABHD17A, FOXF2, ANTKMT, PGP, PRTN3, PAXX, EVX1, SAP30, MBD3, FIBCD1, RP11-498M14.2, MZT2B, RP11-690C23.4, COMTD1, BAG1, RP11-573D15.1, TSR3, SCAND1, ZNRF4, ABHD17AP8,
MMP17, OXCT2, SMOX, RP3-426I6.2, MEX3D, PODXL2, CD320, RP11-411G2.1, SNRPCP18, TMEM89, C1orf122, VKORC1, CTC-280C13.1, BSG, NICOL1, GRAMD4P5, GLRX2, POLR2E, ELK1P1, FLYWCH2, HPCAL1, PRR22, CLPP, CTU1, GAL,
CCDC85B, C8orf58, RP11-195F19.5, HOXC11, RP5-965K10.3, ANKRD13B, DYNC2I2, SIRT6, UQCR11, TPGS1, DOHH, RP11-274B21.3, SEMA3B, NDUFB4P8, RP11-577H5.1, TLE6, RPS15, RP11-723C11.2, HTRA2, IMPA2, SP9, CHRNA9, PGAM1, LOC440461, CISD3,
GAMT, CDA, AC005559.3, NT5C, DNLZ, RP11-368M16.10, RPL23AP1, HOXA11, MNX1, MRPS24, RP11-616M22.9, LGALS1, ANKRD9, AC004556.1, OR2AI1P, LRFN4, CA9, UBALD1, CFD, RP11-80H5.5, BCAR1P2, LINC01556, GALR2, KIFC3, PRDM12,
RP11-184C23.4, MSH5-SAPCD1, RCCD1, NKX6-3, CHAC2, ASPHD1, CCND3, AKR1B1, MSX2, KYAT1, RPS19BP1, CSNK1G2, ALPI, ACOT9, IRGC, SPNS2, BARHL1, ARHGEF18, RP11-366M4.19, RPUSD3, TMEM238, NPDC1, HCN2, RAC3, FDX2,
RP11-2C24.5, ADORA2B, MCRIP2, AURKAIP1, GAS2L1, TRIR, AK4P3, MRC2, RAET1G, PAQR4, DMRTA2, METRN, RNF126, ADGRG6, PTGES3L-AARSD1, PRR25, SMIM45, ATAD3A, GGT4P, OVCA2, AFG2B, ATP5PBP2, TLCD3A, RP5-862K6.4, CRYBB3,
IMPDH1, MACROD1, UFSP1, TMEM160, PLEKHJ1, AC254788.1, SERPINB6, PIN1, PDXP, NANOS2, RP1-85D24.1, SH2D5, CBARP, C1QL1, PITX1, PKMYT1, SCT, DOT1L, ZMYND19, RP4-655L22.4, SLC16A6, TENT5B, NDUFS6, MXD3, SLC39A3,
ZNHIT2, MPG, NFKBIL1, RPP25, UBTD1, MAPKAPK3, NCLN, TIMP4, OTUB2, MAD2L2, LAGE3, CDC34, MCAT, RASD2, CIB1, OGFRL1, CPLX1, DPP7, BCAR1P1, CLTB, ADM5, RPS15P9, CCNO, RP11-347H15.6, BASP1,
TP53I13, SHB, UCN, EREG, IQCJ-SCHIP1, AC007969.5, RNF182, FAM47B, MRPL23, ID1, FAAHP1, L1CAM, F8A3, TNFRSF12A, CDT1, SNTA1, RILP, DNER, ZCCHC13, RTP2, SCIN, SPMIP11, MICOS13, SSNA1, NAA80,
LDHA, RPS6KA1, HPDL, CFAP119, PAQR5, ANGPTL4, TM4SF19-DYNLT2B, RP1-228P16.1, SLX1B, AVPI1, PINX1, IKBIP, B3GAT3, BIRC7, PLCXD2, MAP2K2, PRPS1, UBASH3B, TUSC2, SMOC1, POU3F3, SLC16A3, NPNT, PFKP, PCNPP1

Transcription factor: PITX3 (paired like homeodomain 3)
